# TG(20:0/20:0/20:4(5Z,8Z,11Z,14Z))[iso3]

Organism: Homo sapiens
Source: Harmonizome dataset HMDB Metabolites of Enzymes
Set type: metabolite
Association: protein-metabolite associations by manual literature curation
Measurement: association by literature curation

Genes (30):
- APOC2 (apolipoprotein C2)
- CEL (carboxyl ester lipase)
- CES1 (carboxylesterase 1)
- CPT1A (carnitine palmitoyltransferase 1A)
- CPT1B (carnitine palmitoyltransferase 1B)
- CPT2 (carnitine palmitoyltransferase 2)
- DGAT1 (diacylglycerol O-acyltransferase 1)
- DGAT2 (diacylglycerol O-acyltransferase 2)
- GPAT3 (glycerol-3-phosphate acyltransferase 3)
- LIPA (lipase A, lysosomal acid type)
- LIPC (lipase C, hepatic type)
- LIPE (lipase E, hormone sensitive type)
- LIPF (lipase F, gastric type)
- LIPG (lipase G, endothelial type)
- LPL (lipoprotein lipase)
- MGLL (monoglyceride lipase)
- MOGAT1 (monoacylglycerol O-acyltransferase 1)
- MOGAT2 (monoacylglycerol O-acyltransferase 2)
- MOGAT3 (monoacylglycerol O-acyltransferase 3)
- MTTP (microsomal triglyceride transfer protein)
- P4HB (prolyl 4-hydroxylase subunit beta)
- PLB1 (phospholipase B1)
- PLIN4 (perilipin 4)
- PNLIP (pancreatic lipase)
- PNLIPRP1 (pancreatic lipase related protein 1)
- PNLIPRP2 (pancreatic lipase related protein 2 (gene/pseudogene))
- PNLIPRP3 (pancreatic lipase related protein 3)
- PNPLA2 (patatin like domain 2, triacylglycerol lipase)
- PNPLA3 (patatin like domain 3, 1-acylglycerol-3-phosphate O-acyltransferase)
- PNPLA4 (patatin like domain 4, phospholipase and triacylglycerol lipase)

Link: http://www.hmdb.ca/metabolites/HMDB05416
